Organism: Candida tropicalis MYA-3404
Source: Gene Ontology annotations
Aspect: molecular function
Evidence codes: IEA electronic annotation

Genes annotated directly (1):
- ASC1 (40S ribosomal protein RACK1): enables, IEA

Further genes annotated to more specific terms (4):
- CTRG_03678 (uncharacterized protein)
- CTRG_04590 (uncharacterized protein)
- GDI1 (Gdi1p)
- RDI1 (Rdi1p)

GO term: GDP-dissociation inhibitor activity
Prevents the dissociation of GDP from a GTPase, thereby preventing GTP from binding.
Identifier: GO:0005092
Synonyms: GDI
Parent terms: is a GTPase regulator activity
Child terms with annotated genes: Rab GDP-dissociation inhibitor activity (1); Rho GDP-dissociation inhibitor activity (3)
